iron import into the mitochondrion
Mus musculus, Gene Ontology annotations

The process in which iron is transported from the cytosol into the mitochondrial matrix.

Identifier: GO:0048250
Synonyms: mitochondrial iron cation transmembrane transport; mitochondrial iron transport
Parent terms: is a iron ion transmembrane transport
Aspect: biological process
Evidence codes: IBA biological aspect of ancestor; IEA electronic annotation; IMP mutant phenotype; ISO sequence orthology

Genes annotated directly (4):
- Fxn (frataxin): involved in, ISO
- Hif1a (hypoxia inducible factor 1, alpha subunit): involved in, ISO
- Slc25a28 (solute carrier family 25, member 28): involved in, IBA
- Slc25a37 (solute carrier family 25, member 37): involved in, IMP PMID:16511496; IBA; IEA; ISO
